Transcription factor: sem-2 (Transcription factor sem-2) (part 5 of 5)
Species: Caenorhabditis elegans
Database: TF2DNA, genes with a predicted binding site upstream

Predicted targets, continued:
T26C11.2, T26C11.3, T26C11.8, T26C11.9, T26C12.1, T26C12.2, T26C12.3, T26C5.2, T26C5.3, T26C5.4, T26E3.10, T26E3.4, T26E3.6, T26E3.8, T26E4.10, T26E4.18, T26E4.3, T26E4.7, T26E4.9, T26F2.1, T26G10.3, T26G10.4, T26H10.2, T26H5.10, T26H5.11,
T26H5.4, T26H5.8, T26H5.9, T26H8.4, T27A1.2, T27A1.3, T27A3.5, T27A8.2, T27A8.3, T27A8.7, T27C10.8, T27C5.12, T27D12.6, T27E4.1, T27E4.5, T27E7.1, T27E7.3, T27E7.4, T27F6.1, T27F6.6, T28A11.16, T28A11.17, T28A11.18, T28A11.19, T28A11.2,
T28A11.20, T28A11.22, T28A11.3, T28A11.4, T28A11.6, T28A8.2, T28A8.3, T28A8.4, T28A8.5, T28A8.8, T28B11.1, T28B4.2, T28B8.1, T28B8.3, T28B8.4, T28C12.1, T28C12.5, T28C12.6, T28C6.10, T28C6.11, T28C6.3, T28C6.5, T28C6.7, T28D6.4, T28D6.5,
T28D9.1, T28D9.11, T28D9.4, T28F3.8, T28F3.9, T28F4.1, T28F4.3, T28F4.6, T28H10.2, T28H11.7, T28H11.8, tab-1, tac-1, taco-1, tads-1, taf-1, taf-11.1, taf-11.3, taf-12, taf-3, taf-4, taf-6.1, taf-7.2, taf-8, taf-9,
tag-120, tag-123, tag-124, tag-131, tag-138, tag-151, tag-18, tag-196, tag-209, tag-229, tag-243, tag-244, tag-250, tag-266, tag-267, tag-272, tag-273, tag-276, tag-280, tag-281, tag-290, tag-293, tag-296, tag-314, tag-321,
tag-325, tag-329, tag-335, tag-340, tag-342, tag-343, tag-4, tag-65, tag-68, tag-72, tag-89, tag-96, tag-97, talp-3, tam-1, tap-1, tasp-1, tass-1, tat-2, tat-4, tat-6, tax-2, tax-4, tax-6, tba-4,
tba-5, tba-6, tba-9, tbb-2, tbb-4, tbb-6, tbc-1, tbc-10, tbc-11, tbc-12, tbc-13, tbc-14, tbc-16, tbc-18, tbc-2, tbc-20, tbc-3, tbc-6, tbc-7, tbc-8, tbc-9, tbca-1, tbcc-1, tbcd-1, tbce-1,
tbck-1, tbg-1, tbp-1, tbx-2, tbx-30, tbx-32, tbx-33, tbx-34, tbx-35, tbx-36, tbx-39, tbx-41, tbx-42, tbx-43, tbx-7, tbx-8, tbx-9, tceb-3, tct-1, tctn-1, tdc-1, tdpo-1, tdrd-3, tebp-1, tebp-2,
teg-1, teg-4, tent-5, tep-1, tes-1, tex-2, tfbm-1, tftc-3, tftc-5, tgs-1, tgt-1, thk-1, thn-2, thn-3, thn-4, thn-5, thn-6, thoc-2, thoc-3, thoc-5, thoc-7, thum-1, tiar-1, tiar-2, tif-1A,
tig-3, tim-1, timm-17B.2, timm-23, tin-13, tin-9.1, tipn-1, tir-1, tkr-1, tkr-2, tkt-1, tlf-1, tli-1, tlk-1, tmbi-4, tmc-2, tmd-2, tmed-1, tmed-10, tmed-13, tmed-3, tmem-135, tmem-138, tmem-17, tmem-189,
tmem-208, tmem-218, tmem-231, tmem-24, tmem-258, tmem-39, tmyb-1, tni-1, tni-4, tns-1, tnsl-1, tnt-2, tnt-3, toc-1, toca-1, toe-1, toe-2, tofu-5, tomm-22, tomm-40, tomm-7, top-3B, tor-1, tos-1, tost-1,
tph-1, tpi-1, tpk-1, tpp-2, tppp-1, tps-1, tps-2, tpst-1, tpxl-1, tra-1, tra-2, tra-3, tram-1, trap-1, trap-2, trap-3, trd-1, tre-3, tre-5, tres-1, trf-1, trf-2, trh-1, trhr-1, tric-1B.1,
trim-21, trip-4, trm-1, trm-2A, trmt-10A, trmt-10C.1, trp-1, trp-2, trp-4, trpa-2, trpl-2, trpl-4, trpl-5, trpp-1, trpp-10, trpp-11, trpp-12, trpp-3, trpp-4, trpp-5, trpp-9, trr-1, trt-1, trul-1, trx-1,
trx-2, trx-3, trx-4, trxr-2, try-1, try-10, try-11, try-13, try-15, try-16, try-3, try-4, try-5, try-6, try-7, try-8, try-9, tsct-1, tsct-2, tsen-2, tsen-34, tsen-54, tsp-1, tsp-11, tsp-14,
tsp-15, tsp-17, tsp-18, tsp-20, tsp-21, tsp-3, tsp-4, tsp-5, tsp-7, tsp-8, tsp-9, tspo-1, ttb-1, ttbk-2.2, ttbk-3, ttbk-4, ttbk-5, ttbk-8.1, ttc-1, ttc-17, ttc-36, ttc-37, ttc-39B, ttc-4, ttc-5,
ttc-7, tth-1, ttll-11, ttll-12, ttll-15, ttll-4, ttll-5, ttll-9, ttm-1, ttm-2, ttn-1, ttr-1, ttr-10, ttr-14, ttr-15, ttr-17, ttr-19, ttr-2, ttr-20, ttr-21, ttr-22, ttr-23, ttr-24, ttr-28, ttr-29,
ttr-3, ttr-30, ttr-31, ttr-32, ttr-33, ttr-34, ttr-35, ttr-37, ttr-40, ttr-42, ttr-43, ttr-44, ttr-46, ttr-47, ttr-48, ttr-49, ttr-5, ttr-52, ttr-53, ttr-54, ttr-55, ttr-58, ttr-59, ttr-7, ttr-8,
ttr-9, ttx-3, ttx-7, ttyh-1, tub-1, tub-2, tufm-2, tut-2, twf-2, twk-10, twk-11, twk-12, twk-13, twk-14, twk-16, twk-17, twk-20, twk-21, twk-22, twk-24, twk-25, twk-26, twk-28, twk-30, twk-32,
twk-33, twk-34, twk-37, twk-4, twk-43, twk-44, twk-45, twk-47, twk-48, twk-49, twk-5, twk-6, twk-8, twk-9, twnk-1, txbp-3, txdc-12.1, txdc-12.2, txdc-15, txdc-9, txt-10, txt-11, txt-12, txt-14, txt-17,
txt-2, txt-3, txt-4, txt-5, txt-7, txt-8, txt-9, tyms-1, tyr-1, tyr-2, tyr-3, tyr-4, tyr-5, tyr-6, tyra-2, tyra-3, uaf-2, uba-1, ubc-12, ubc-16, ubc-17, ubc-18, ubc-19, ubc-21, ubc-22,
ubc-23, ubc-24, ubc-25, ubc-26, ubc-3, ubc-8, ubh-3, ubh-4, ubl-5, ubq-1, ubq-2, ubql-1, ubr-5, ubxn-1, ubxn-2, ubxn-3, ubxn-4, ubxn-6, ucp-4, ucr-11, ucr-2.1, ucr-2.2, ucr-2.3, uev-2, uev-3,
ufbp-1, ufd-2, ufd-3, ufm-1, uggt-2, ugt-1, ugt-10, ugt-11, ugt-12, ugt-13, ugt-14, ugt-15, ugt-16, ugt-17, ugt-18, ugt-19, ugt-2, ugt-20, ugt-21, ugt-23, ugt-24, ugt-25, ugt-26, ugt-27, ugt-29,
ugt-3, ugt-30, ugt-32, ugt-33, ugt-37, ugt-39, ugt-4, ugt-40, ugt-41, ugt-42, ugt-43, ugt-44, ugt-45, ugt-47, ugt-49, ugt-50, ugt-51, ugt-53, ugt-54, ugt-55, ugt-56, ugt-57, ugt-58, ugt-60, ugt-61,
ugt-62, ugt-63, ugt-65, ugt-67, ugt-7, ugt-8, ugtp-1, ula-1, ule-1, ule-2, ule-3, ule-4, ule-5, ulp-1, ulp-3, ulp-4, ulp-5, umps-1, unc-1, unc-103, unc-104, unc-105, unc-115, unc-119, unc-120,
unc-122, unc-13, unc-130, unc-14, unc-16, unc-17, unc-18, unc-2, unc-22, unc-25, unc-26, unc-27, unc-29, unc-31, unc-32, unc-36, unc-37, unc-39, unc-4, unc-41, unc-42, unc-45, unc-46, unc-49, unc-5,
unc-50, unc-51, unc-52, unc-53, unc-57, unc-58, unc-59, unc-61, unc-63, unc-64, unc-68, unc-7, unc-70, unc-73, unc-75, unc-76, unc-77, unc-78, unc-8, unc-83, unc-84, unc-85, unc-87, unc-89, unc-9,
unc-94, unc-95, unc-97, unc-98, uncp-18, unk-1, upp-1, uri-1, uroc-1, use-1, usip-1, uso-1, usp-14, usp-3, usp-33, usp-39, usp-4, usp-46, usp-5, usp28, utp-11, utx-1, uvs-1, vab-10, vab-15,
vab-19, vab-2, vab-23, vab-7, vab-9, vacl-14, valv-1, vamp-7, vamp-8, vang-1, vap-2, vars-1, vav-1, VB0393L.2, vbh-1, VC27A7L.1, VC5.1, VC5.2, vep-1, vep-2, ver-2, ver-3, ver-4, vet-1, vet-2,
vet-6, vglu-3, vha-10, vha-12, vha-13, vha-15, vha-17, vha-18, vha-2, vha-20, vha-3, vha-5, vha-6, vha-9, vhp-1, vig-1, viln-1, vit-1, vit-2, vit-4, vit-5, vit-6, vkmt-1, VM106R.1, vms-1,
vnut-1, vpat-1, vpr-1, vps-13A, vps-13D, vps-15, vps-16, vps-2, vps-26, vps-32.1, vps-32.2, vps-33.1, vps-34, vps-35, vps-36, vps-41, vps-52, vps-53, vps-60, vps-72, vps-8, vrp-1, vsra-1, VW02B12L.2, vwa-8,
VY10G11R.1, VZK822L.2, W01A8.2, W01A8.8, W01B6.3, W01B6.4, W01C8.1, W01C9.1, W01C9.2, W01D2.3, W01D2.6, W01F3.2, W01H2.2, W02A2.8, W02A2.9, W02B12.12, W02B12.13, W02B3.3, W02B3.4, W02B3.7, W02C12.2, W02D3.12, W02D3.4, W02D7.11, W02D7.12,
W02D7.4, W02D7.5, W02D7.6, W02D7.9, W02D9.6, W02D9.7, W02D9.8, W02G9.10, W02G9.4, W02H5.10, W02H5.11, W02H5.12, W02H5.16, W02H5.2, W02H5.5, W02H5.8, W03A5.1, W03A5.2, W03B1.3, W03C9.1, W03C9.2, W03C9.6, W03C9.8, W03D2.11, W03D2.9,
W03D8.1, W03D8.10, W03D8.11, W03D8.2, W03D8.7, W03D8.9, W03F11.4, W03F11.5, W03F8.4, W03F8.6, W03F9.3, W03G1.2, W03G1.5, W03G1.8, W03G11.2, W03G9.10, W03G9.9, W04A4.2, W04A4.3, W04A4.6, W04A8.1, W04A8.2, W04A8.4, W04A8.6, W04A8.9,
W04B5.1, W04B5.3, W04B5.5, W04B5.6, W04C9.2, W04C9.4, W04C9.5, W04C9.6, W04D2.4, W04E12.3, W04E12.4, W04E12.5, W04E12.9, W04G3.10, W04G3.11, W04G3.12, W04G3.13, W04G3.5, W04G3.7, W04G5.10, W04G5.16, W04G5.4, W04G5.8, W04H10.2, W04H10.5,
W05B10.3, W05B10.4, W05B10.6, W05B2.2, W05B2.7, W05B5.1, W05E10.2, W05E10.5, W05G11.2, W05H12.2, W05H12.4, W05H5.1, W05H7.1, W05H9.2, W05H9.3, W05H9.4, W06A11.1, W06A11.4, W06A7.2, W06A7.4, W06B4.1, W06B4.2, W06D11.1, W06D11.2, W06D11.3,
W06D12.6, W06D4.3, W06E11.1, W06F12.2, W06F12.3, W06G6.11, W06G6.15, W06G6.17, W06G6.20, W07A12.4, W07B8.3, W07B8.4, W07E11.1, W07G1.1, W07G1.7, W07G4.1, W07G4.2, W07G4.5, W07G4.8, W08A12.3, W08D2.11, W08E12.2, W08E12.4, W08E12.5, W08E12.6,
W08E12.7, W08E12.9, W08F4.1, W08F4.11, W08F4.3, W08F4.5, W08G11.1, W08G11.3, W08G11.5, W09B6.5, W09B7.2, W09C2.10, W09C2.7, W09C2.8, W09C2.9, W09C3.1, W09C3.2, W09C3.3, W09C3.4, W09C5.12, W09D10.5, W09D6.5, W09G12.10, W09G12.9, W09G3.6,
W09H1.1, W09H1.3, W09H1.4, W10C6.2, W10C8.3, W10C8.4, W10C8.5, W10C8.6, W10D9.1, W10G11.2, W10G11.3, W10G6.1, wac-1.1, wac-1.2, wago-1, wago-10, wago-11, wago-4, wah-1, wapl-1, wars-1, wbp-2, wbp-4, wdfy-3, wdr-20,
wdr-23, wdr-31, wdr-37, wdr-4, wdr-46, wdr-48, wdr-5.2, wdr-5.3, wdr-60, wdr-62, wdr-83, wht-1, wht-2, wht-3, wht-4, wht-5, wht-6, wht-8, wip-1, wrb-1, wrn-1, wrt-1, wrt-2, wrt-3, wrt-4,
wrt-6, wrt-7, wshc-2, wts-1, wve-1, xbx-1, xbx-3, xbx-9, xdh-1, xnd-1, xnp-1, xol-1, xpa-1, xpb-1, xpc-1, xpf-1, xpg-1, xpo-3, xpo-7, xrn-2, xtr-1, xtr-2, Y102A11A.1, Y102A11A.2, Y102A11A.3,
Y102A11A.5, Y102A5C.27, Y102A5C.36, Y102A5C.40, Y102E9.3, Y102E9.5, Y102E9.6, Y102F5A.1, Y104H12D.2, Y105C5A.1, Y105C5A.10, Y105C5A.1268, Y105C5A.1269, Y105C5A.1270, Y105C5A.1272, Y105C5A.1285, Y105C5A.17, Y105C5A.26, Y105C5A.508, Y105C5A.9, Y105C5B.1, Y105C5B.11, Y105C5B.1413, Y105C5B.1418, Y105C5B.17,
Y105C5B.18, Y105C5B.19, Y105C5B.20, Y105C5B.3, Y105C5B.5, Y105C5B.8, Y105C5B.9, Y105E8A.1, Y105E8A.11, Y105E8A.13, Y105E8A.14, Y105E8A.20, Y105E8A.24, Y105E8A.27, Y105E8A.28, Y105E8B.11, Y105E8B.9, Y106G6D.2, Y106G6D.4, Y106G6D.6, Y106G6D.8, Y106G6E.1, Y106G6E.4, Y106G6G.1, Y106G6G.6,
Y106G6H.1, Y106G6H.16, Y106G6H.8, Y108G3AL.2, Y10G11A.1, Y10G11A.90, Y110A2AL.1, Y110A2AL.10, Y110A2AL.3, Y110A2AL.4, Y110A2AR.1, Y110A7A.15, Y110A7A.7, Y111B2A.12, Y111B2A.27, Y113G7A.13, Y113G7A.16, Y113G7B.11, Y113G7B.12, Y113G7B.15, Y113G7B.27, Y113G7B.28, Y113G7C.1, Y116A8A.2, Y116A8A.6,
Y116A8A.7, Y116A8B.1, Y116A8B.4, Y116A8C.1, Y116A8C.19, Y116A8C.23, Y116A8C.24, Y116A8C.25, Y116A8C.29, Y116A8C.3, Y116A8C.43, Y116A8C.44, Y116A8C.467, Y116F11A.1, Y116F11B.13, Y116F11B.14, Y116F11B.8, Y119C1A.1, Y119C1B.1, Y119C1B.12, Y119C1B.3, Y119D3B.21, Y11D7A.19, Y11D7A.3, Y11D7A.5,
Y11D7A.7, Y11D7A.8, Y12A6A.1, Y13C8A.1, Y14H12A.1, Y15E3A.3, Y15E3A.5, Y16B4A.2, Y17D7B.2, Y17D7B.3, Y17D7C.2, Y17D7C.6, Y17G7B.22, Y17G9A.2, Y17G9B.4, Y17G9B.5, Y17G9B.8, Y18D10A.21, Y18D10A.22, Y18D10A.3, Y18D10A.4, Y18H1A.11, Y18H1A.15, Y19D10A.1, Y19D10A.10,
Y19D10A.16, Y19D10A.4, Y19D10A.6, Y19D10B.1, Y19D10B.4, Y19D10B.6, Y1A5A.2, Y1B5A.1, Y20C6A.1, Y20C6A.4, Y20F4.4, Y22D7AL.11, Y22D7AL.13, Y22D7AL.15, Y22D7AL.9, Y22D7AR.12, Y22D7AR.14, Y22F5A.11, Y23H5A.2, Y23H5B.2, Y23H5B.3, Y23H5B.5, Y23H5B.7, Y23H5B.8, Y24D9A.5,
Y24D9A.6, Y24D9A.7, Y24D9B.1, Y24F12A.1, Y25C1A.6, Y25C1A.7, Y25C1A.8, Y26D4A.21, Y26D4A.3, Y26D4A.5, Y26E6A.2, Y26E6A.3, Y26G10.1, Y26G10.5, Y27F2A.10, Y27F2A.11, Y27F2A.6, Y27F2A.8, Y2H9A.4, Y2H9A.6, Y32B12A.5, Y32B12B.2, Y32B12B.8, Y32B12C.3, Y32F6A.4,
Y32F6B.1, Y32G9A.11, Y32G9A.12, Y32G9A.2, Y32G9A.3, Y32G9A.5, Y32G9B.1, Y32H12A.1, Y32H12A.8, Y34B4A.10, Y34B4A.2, Y34B4A.4, Y34B4A.7, Y34D9A.7, Y35H6.3, Y36E3A.2, Y37A1A.2, Y37A1A.3, Y37A1A.4, Y37D8A.16, Y37D8A.25, Y37D8A.26, Y37D8A.3, Y37D8A.4, Y37D8A.6,
Y37E11AL.1, Y37E11AL.12, Y37E11AL.2, Y37E11AL.5, Y37E11AM.2, Y37E11B.1, Y37E11B.5, Y37E11B.6, Y37E11B.7, Y37E11B.9, Y37E3.17, Y37E3.19, Y37F4.1, Y37F4.5, Y37F4.6, Y37F4.7, Y37F4.8, Y37H2A.11, Y37H2A.13, Y37H2A.14, Y37H2C.1, Y37H2C.4, Y38A10A.11, Y38A10A.2, Y38A10A.7,
Y38C1AA.1, Y38C1AA.6, Y38C1AA.7, Y38C1AB.1, Y38C1AB.5, Y38E10A.1, Y38E10A.14, Y38E10A.22, Y38E10A.3, Y38F1A.1, Y38F1A.2, Y38F1A.4, Y38F1A.7, Y38F2AL.12, Y38F2AR.12, Y38F2AR.3, Y38H6A.1, Y38H6C.13, Y38H6C.15, Y38H6C.20, Y38H6C.25, Y38H6C.4, Y38H6C.8, Y38H6C.9, Y38H8A.12,
Y38H8A.2, Y38H8A.4, Y38H8A.7, Y39A1A.10, Y39A1A.16, Y39A1A.17, Y39A1A.21, Y39A1A.22, Y39A3A.2, Y39A3A.3, Y39A3A.4, Y39A3B.1, Y39A3B.3, Y39A3B.7, Y39B6A.1, Y39B6A.18, Y39B6A.27, Y39B6A.3, Y39B6A.30, Y39B6A.37, Y39B6A.42, Y39B6A.5, Y39B6A.69, Y39B6A.7, Y39C12A.9,
Y39D8A.1, Y39E4B.11, Y39E4B.13, Y39E4B.6, Y39F10A.2, Y39F10C.2, Y39G10AL.1, Y39G10AR.11, Y39G10AR.15, Y39G10AR.16, Y39G8B.1, Y39G8B.10, Y39G8B.5, Y39G8B.7, Y39G8B.9, Y39G8C.2, Y39H10A.1, Y39H10B.2, Y39H10B.3, Y40A1A.1, Y40A1A.2, Y40B10A.4, Y40B10A.9, Y40B10B.1, Y40B1A.2,
Y40B1B.7, Y40C5A.4, Y40H4A.2, Y40H7A.11, Y40H7A.2, Y40H7A.3, Y40H7A.4, Y41C4A.12, Y41C4A.17, Y41C4A.18, Y41C4A.22, Y41C4A.8, Y41C4A.9, Y41D4A.4, Y41D4A.6, Y41D4A.7, Y41D4B.11, Y41D4B.15, Y41D4B.17, Y41D4B.4, Y41D4B.6, Y41E3.18, Y41E3.461, Y41E3.6, Y41E3.8,
Y41G9A.10, Y41G9A.5, Y41G9A.6, Y42A5A.1, Y42G9A.3, Y42H9AR.1, Y42H9AR.2, Y42H9AR.4, Y42H9AR.5, Y43B11AL.1, Y43B11AR.3, Y43C5A.2, Y43C5A.3, Y43C5B.2, Y43D4A.1, Y43D4A.2, Y43D4A.3, Y43D4A.4, Y43D4A.5, Y43D4A.6, Y43E12A.2, Y43F11A.1, Y43F11A.4, Y43F4B.10, Y43F8A.2,
Y43F8B.10, Y43F8B.13, Y43F8B.14, Y43F8B.15, Y43F8B.22, Y43F8B.23, Y43F8B.25, Y43F8B.28, Y43F8B.29, Y43F8B.7, Y43F8C.11, Y43F8C.13, Y43F8C.15, Y43F8C.17, Y43F8C.18, Y43F8C.23, Y43F8C.5, Y43F8C.9, Y43H11AL.1, Y44A6B.3, Y44A6C.1, Y44A6C.2, Y44A6D.1, Y44A6D.5, Y44A6D.7,
Y44E3A.1, Y44F5A.1, Y45F10A.7, Y45F10B.12, Y45F10B.13, Y45F10B.15, Y45F10B.3, Y45F10B.59, Y45F10C.1, Y45F10C.2, Y45F10C.4, Y45F10C.6, Y45F10D.14, Y45F10D.15, Y45F10D.2, Y45F10D.6, Y45F3A.1, Y45F3A.5, Y45F3A.9, Y45G12B.2, Y45G12C.1, Y45G12C.10, Y45G12C.11, Y45G12C.16, Y45G12C.3,
Y45G12C.4, Y45G12C.6, Y45G5AL.1, Y45G5AM.3, Y45G5AM.4, Y45G5AM.5, Y45G5AM.6, Y45G5AM.9, Y46C8AL.11, Y46D2A.1, Y46E12A.3, Y46E12BL.2, Y46E12BR.1, Y46G5A.18, Y46G5A.20, Y46G5A.22, Y46G5A.23, Y46G5A.28, Y46G5A.29, Y46G5A.34, Y46G5A.36, Y46G5A.7, Y46G5A.8, Y46H3A.4, Y46H3C.5,
Y46H3C.6, Y46H3C.7, Y46H3D.1, Y46H3D.8, Y47D3A.13, Y47D3A.31, Y47D3A.32, Y47D3A.34, Y47D3A.5, Y47D3B.12, Y47D7A.11, Y47D7A.15, Y47D7A.2, Y47D7A.6, Y47D7A.7, Y47D7A.9, Y47D9A.4, Y47G6A.13, Y47G6A.14, Y47G6A.19, Y47G6A.22, Y47G6A.25, Y47G6A.29, Y47G6A.3, Y47G6A.32,
Y47G6A.33, Y47G6A.9, Y47G7B.2, Y47H10A.5, Y47H9B.2, Y47H9C.1, Y47H9C.15, Y47H9C.8, Y47H9C.9, Y48A5A.3, Y48A6B.3, Y48A6C.6, Y48A6C.8, Y48B6A.10, Y48C3A.1, Y48C3A.18, Y48C3A.20, Y48D7A.1, Y48E1B.3, Y48E1B.8, Y48E1C.1, Y48E1C.2, Y48G10A.1, Y48G10A.2, Y48G10A.6,
Y48G1A.2, Y48G1BL.5, Y48G1BL.6, Y48G1BL.7, Y48G1BM.6, Y48G1BM.9, Y48G1C.13, Y48G1C.7, Y48G8AL.15, Y48G8AL.16, Y48G8AL.7, Y48G8AR.2, Y48G9A.11, Y48G9A.12, Y48G9A.6, Y49A10A.2, Y49A3A.3, Y49A3A.4, Y49E10.10, Y49E10.16, Y49E10.25, Y49E10.29, Y49E10.30, Y49F6A.5, Y49F6B.12,
Y49F6B.6, Y49F6B.8, Y49F6C.7, Y49F6C.8, Y49G5B.1, Y4C6A.1, Y4C6A.3, Y4C6A.4, Y4C6B.2, Y4C6B.4, Y50C1A.2, Y50D4A.4, Y50D4A.5, Y50D4B.2, Y50D4B.6, Y50D4B.7, Y50D4C.2, Y50D4C.5, Y50D7A.1, Y50D7A.10, Y50D7A.12, Y50E8A.1, Y50E8A.10, Y50E8A.11, Y50E8A.12,
Y50E8A.2, Y50E8A.5, Y50F7A.2, Y51A2A.12, Y51A2A.5, Y51A2B.16, Y51A2B.2, Y51A2B.9, Y51A2D.13, Y51A2D.21, Y51B9A.14, Y51B9A.6, Y51B9A.7, Y51F10.4, Y51F10.7, Y51H4A.13, Y51H4A.16, Y51H4A.21, Y51H4A.22, Y51H4A.23, Y51H4A.6, Y51H4A.8, Y51H4A.936, Y51H4A.937, Y51H4A.938,
Y51H7BR.4, Y51H7BR.7, Y51H7BR.8, Y51H7C.1, Y51H7C.10, Y51H7C.12, Y51H7C.13, Y51H7C.15, Y51H7C.3, Y51H7C.7, Y52B11A.10, Y52B11A.12, Y52B11A.19, Y52B11A.20, Y52B11A.3, Y52B11A.8, Y52D5A.1, Y52D5A.2, Y52E8A.2, Y52E8A.6, Y53C10A.10, Y53C10A.15, Y53C10A.6, Y53C12A.6, Y53C12A.7,
Y53C12A.8, Y53C12B.1, Y53F4B.12, Y53F4B.14, Y53F4B.18, Y53F4B.23, Y53F4B.24, Y53F4B.27, Y53F4B.43, Y53F4B.51, Y53F4B.62, Y53G8AL.1, Y53G8AL.4, Y53G8AM.6, Y53G8AM.7, Y53G8AM.8, Y53G8AR.1, Y53G8AR.5, Y53G8AR.6, Y53G8AR.8, Y53G8AR.9, Y53G8B.1, Y53H1A.7, Y53H1C.3, Y54E10A.10,
Y54E10A.11, Y54E10A.13, Y54E10A.17, Y54E10A.6, Y54E2A.10, Y54E2A.4, Y54E2A.5, Y54E2A.8, Y54E2A.9, Y54E5A.2, Y54E5A.5, Y54E5A.8, Y54F10AL.1, Y54F10AM.11, Y54F10AM.6, Y54F10AM.8, Y54F10BM.13, Y54F10BM.20, Y54F10BM.3, Y54G11A.17, Y54G11A.2, Y54G11A.9, Y54G2A.10, Y54G2A.12, Y54G2A.16,
Y54G2A.19, Y54G2A.20, Y54G2A.21, Y54G2A.26, Y54G2A.27, Y54G2A.28, Y54G2A.32, Y54G2A.36, Y54G2A.38, Y54G2A.40, Y54G2A.41, Y54G2A.42, Y54G2A.44, Y54G2A.45, Y54G2A.48, Y54G2A.49, Y54G2A.50, Y54G2A.57, Y54G2A.72, Y54G2A.73, Y54G9A.5, Y54G9A.7, Y55B1AR.2, Y55B1BR.6, Y55D5A.1,
Y55D5A.4, Y55F3AM.11, Y55F3BL.4, Y55F3BR.1, Y55F3BR.10, Y55F3BR.2, Y55F3BR.7, Y55F3C.10, Y55F3C.13, Y55F3C.4, Y55F3C.9, Y56A3A.16, Y56A3A.2, Y56A3A.22, Y56A3A.30, Y56A3A.6, Y57A10A.1, Y57A10A.13, Y57A10A.14, Y57A10A.2, Y57A10A.24, Y57A10A.27, Y57A10A.3, Y57A10A.31, Y57A10A.4,
Y57A10A.5, Y57A10A.7, Y57A10B.6, Y57A10B.7, Y57A10C.1, Y57A10C.11, Y57A10C.8, Y57A10C.9, Y57E12AL.2, Y57E12AR.1, Y57E12B.1, Y57E12B.10, Y57G11A.4, Y57G11A.5, Y57G11B.2, Y57G11B.3, Y57G11B.5, Y57G11B.6, Y57G11C.1130, Y57G11C.1131, Y57G11C.1142, Y57G11C.1143, Y57G11C.1144, Y57G11C.20, Y57G11C.23,
Y57G11C.3, Y57G11C.30, Y57G11C.31, Y57G11C.33, Y57G11C.36, Y57G11C.38, Y57G11C.40, Y57G11C.41, Y57G11C.43, Y57G11C.46, Y57G11C.48, Y57G11C.499, Y57G11C.5, Y57G11C.51, Y57G11C.7, Y57G11C.8, Y57G7A.1, Y57G7A.11, Y57G7A.5, Y57G7A.6, Y57G7A.8, Y58A7A.1, Y58A7A.2, Y58A7A.4, Y58A7A.5,
Y59A8B.19, Y59A8B.24, Y59A8B.25, Y59C2A.3, Y59E1B.1, Y59E9AL.36, Y59E9AL.4, Y59E9AL.5, Y59E9AR.1, Y59E9AR.10, Y59E9AR.2, Y59E9AR.7, Y59E9AR.8, Y59E9AR.9, Y59H11AM.1, Y59H11AM.4, Y59H11AR.3, Y59H11AR.4, Y5F2A.3, Y5H2A.1, Y5H2B.3, Y60A3A.21, Y60A3A.23, Y60A3A.25, Y60A9.1,
Y60A9A.1, Y60C6A.1, Y60C6A.2, Y61A9LA.10, Y61A9LA.12, Y61A9LA.3, Y61A9LA.4, Y61A9LA.7, Y61B8A.6, Y62E10A.19, Y62E10A.3, Y62F5A.12, Y62F5A.9, Y62H9A.1, Y62H9A.12, Y62H9A.13, Y62H9A.14, Y62H9A.2, Y62H9A.3, Y62H9A.4, Y62H9A.8, Y64G10A.1, Y64G10A.10, Y64H9A.1, Y64H9A.2,
Y65A5A.2, Y65A5A.24, Y65B4A.2, Y65B4A.4, Y65B4A.7, Y65B4A.9, Y65B4BL.1, Y65B4BL.4, Y65B4BL.7, Y66A7A.4, Y66A7A.7, Y66A7A.9, Y66C5A.2, Y66D12A.1, Y66D12A.10, Y66D12A.11, Y66D12A.13, Y66D12A.16, Y66D12A.19, Y66D12A.21, Y66D12A.24, Y66D12A.30, Y66D12A.8, Y66H1A.5, Y67A10A.11,
Y67A10A.15, Y67A10A.7, Y67A6A.1, Y67D2.2, Y67D2.5, Y67D8B.1, Y67D8B.2, Y67D8B.3, Y67D8C.4, Y67D8C.6, Y67H2A.10, Y67H2A.2, Y67H2A.7, Y68A4A.10, Y68A4B.3, Y69A2AL.2, Y69A2AR.1, Y69A2AR.14, Y69A2AR.16, Y69A2AR.18, Y69A2AR.22, Y69A2AR.24, Y69A2AR.27, Y69A2AR.32, Y69E1A.1,
Y69E1A.3, Y69E1A.4, Y69H2.7, Y69H2.9, Y6B3B.1, Y6B3B.3, Y6B3B.7, Y6B3B.9, Y6D1A.1, Y6E2A.1, Y6E2A.5, Y6G8.2, Y6G8.5, Y6G8.6, Y70C5A.3, Y70C5B.2, Y70C5C.1, Y70G10A.3, Y71A12B.10, Y71A12B.11, Y71A12B.12, Y71A12B.15, Y71A12B.2, Y71A12B.24, Y71A12B.25,
Y71F9AL.1, Y71F9AL.7, Y71F9AL.8, Y71F9AM.8, Y71F9AR.4, Y71F9B.1, Y71F9B.2, Y71F9B.9, Y71G12A.4, Y71G12B.10, Y71G12B.17, Y71G12B.18, Y71G12B.2, Y71G12B.23, Y71G12B.28, Y71G12B.30, Y71G12B.31, Y71G12B.32, Y71G12B.35, Y71H2AM.20, Y71H2AM.25, Y71H2AM.3, Y71H2AM.6, Y71H2AR.2, Y71H2B.11,
Y71H2B.5, Y71H2B.8, Y72A10A.1, Y73B3A.11, Y73B3A.13, Y73B3A.16, Y73B3A.18, Y73B3A.4, Y73B3A.7, Y73B3B.1, Y73B3B.3, Y73B6A.1, Y73B6A.2, Y73B6BL.12, Y73B6BL.20, Y73B6BL.22, Y73B6BL.23, Y73B6BL.27, Y73B6BL.28, Y73B6BL.288, Y73B6BL.29, Y73B6BL.31, Y73B6BL.37, Y73B6BL.44, Y73B6BL.45,
Y73C8B.1, Y73C8B.2, Y73C8B.3, Y73C8C.10, Y73C8C.3, Y73C8C.4, Y73C8C.8, Y73E7A.5, Y73E7A.6, Y73E7A.8, Y73F4A.1, Y73F4A.2, Y73F4A.3, Y73F8A.12, Y73F8A.13, Y73F8A.14, Y73F8A.15, Y73F8A.20, Y73F8A.23, Y73F8A.32, Y73F8A.33, Y73F8A.35, Y73F8A.36, Y75B12B.1, Y75B12B.10,
Y75B7AR.1, Y75B7B.1, Y75B7B.2, Y75B8A.10, Y75B8A.13, Y75B8A.18, Y75B8A.19, Y75B8A.23, Y75B8A.28, Y75B8A.31, Y75B8A.32, Y75B8A.34, Y75B8A.6, Y75D11A.1, Y75D11A.2, Y75D11A.6, Y76A2B.4, Y76B12C.4, Y76B12C.6, Y76B12C.9, Y76G2A.2, Y77E11A.16, Y77E11A.3, Y77E11A.7, Y79H2A.12,
Y79H2A.2, Y79H2A.4, Y7A5A.1, Y7A5A.13, Y7A5A.20, Y7A5A.3, Y7A5A.6, Y7A5A.7, Y7A5A.9, Y7A9A.1, Y81B9A.2, Y81B9A.3, Y81B9A.4, Y81G3A.1, Y81G3A.4, Y82E9BL.12, Y82E9BL.18, Y82E9BL.19, Y82E9BL.2, Y82E9BL.3, Y82E9BR.1, Y82E9BR.10, Y82E9BR.17, Y82E9BR.19, Y82E9BR.2,
Y82E9BR.22, Y82E9BR.3, Y82E9BR.5, Y82E9BR.6, Y82E9BR.8, Y87G2A.1, Y87G2A.16, Y87G2A.18, Y87G2A.19, Y87G2A.2, Y87G2A.20, Y8A9A.2, Y8A9A.3, Y8A9A.4, Y92H12A.2, Y92H12BL.1, Y92H12BL.5, Y92H12BR.2, Y92H12BR.3, Y92H12BR.4, Y94A7B.11, Y94H6A.12, Y94H6A.5, Y95B8A.2, Y95B8A.4,
Y95D11A.1, Y95D11A.3, Y97E10AR.1, Y97E10AR.2, Y97E10AR.3, Y97E10AR.4, Y97E10AR.6, Y97E10AR.8, Y9C12A.1, Y9C2UA.1, Y9C2UA.2, Y9C9A.16, Y9C9A.17, Y9C9A.5, Y9C9A.8, Y9D1A.2, yap-1, yars-1, yif-1, ykt-6, ymel-1, yop-1, ythc-2, zag-1, zak-1,
ZC101.1, ZC116.1, ZC123.1, ZC13.1, ZC13.2, ZC132.2, ZC132.3, ZC132.8, ZC132.9, ZC15.1, ZC15.10, ZC15.5, ZC168.2, ZC178.2, ZC190.10, ZC190.2, ZC190.4, ZC190.6, ZC190.8, ZC190.9, ZC196.1, ZC196.2, ZC196.3, ZC196.4, ZC196.5,
ZC196.8, ZC196.9, ZC204.12, ZC204.14, ZC21.6, ZC21.8, ZC21.9, ZC239.13, ZC239.14, ZC239.15, ZC239.16, ZC239.17, ZC239.2, ZC239.20, ZC239.21, ZC239.22, ZC239.3, ZC239.4, ZC239.5, ZC239.6, ZC250.2, ZC250.4, ZC250.5, ZC262.2, ZC302.3,
ZC317.1, ZC317.6, ZC317.7, ZC328.5, ZC334.7, ZC373.2, ZC373.3, ZC395.11, ZC395.5, ZC404.1, ZC404.15, ZC404.16, ZC404.2, ZC404.7, ZC412.10, ZC412.3, ZC412.4, ZC412.5, ZC412.8, ZC416.2, ZC434.3, ZC434.4, ZC434.9, ZC443.2, ZC443.3,
ZC443.7, ZC449.1, ZC449.2, ZC449.4, ZC449.5, ZC449.7, ZC449.8, ZC455.1, ZC477.10, ZC477.4, ZC477.7, ZC487.1, ZC487.2, ZC487.3, ZC504.1, ZC506.1, ZC513.1, ZC513.2, ZC518.4, ZC53.2, ZC53.4, ZC581.10, ZC581.2, ZC581.3, ZC581.7,
ZC581.9, ZC84.6, ZC84.7, zeel-1, zen-4, zer-1, zfh-2, zfp-2, zfr-1, zfyv-19, zgpa-1, zhit-3, zhp-1, zhp-2, zhp-4, zig-1, zig-10, zig-11, zig-12, zig-13, zig-2, zig-3, zig-4, zig-6, zig-8,
zig-9, zim-3, zip-1, zip-10, zip-2, zip-3, zip-4, zip-5, zip-6, zip-7, zip-8, zipt-11, zipt-13, zipt-15, zipt-16, zipt-2.1, zipt-2.2, zipt-2.3, zipt-2.4, zipt-3, zipt-7.1, zipt-9, ZK1010.2, ZK1010.8, ZK1025.2,
ZK1025.3, ZK1025.8, ZK1037.6, ZK105.3, ZK105.5, ZK105.6, ZK105.8, ZK1053.1, ZK1053.3, ZK1053.4, ZK1053.7, ZK1055.2, ZK1055.3, ZK1055.5, ZK1055.7, ZK1058.3, ZK1067.3, ZK1067.4, ZK1098.11, ZK1098.6, ZK1098.9, ZK112.3, ZK112.4, ZK112.5, ZK1127.12,
ZK1127.4, ZK1128.3, ZK1128.7, ZK1193.3, ZK1193.4, ZK121.2, ZK1225.1, ZK1225.2, ZK1225.5, ZK1236.5, ZK1236.9, ZK1240.5, ZK1240.9, ZK1248.11, ZK1248.17, ZK1248.5, ZK1251.3, ZK1290.1, ZK1290.10, ZK1290.11, ZK1290.14, ZK1290.5, ZK1307.1, ZK1307.7, ZK1307.8,
ZK1307.9, ZK131.11, ZK1320.11, ZK1320.13, ZK1320.2, ZK1320.3, ZK1320.7, ZK1320.9, ZK1321.1, ZK154.4, ZK154.5, ZK154.6, ZK177.1, ZK177.2, ZK185.1, ZK185.2, ZK185.5, ZK218.1, ZK218.11, ZK218.3, ZK218.4, ZK218.7, ZK218.8, ZK228.13, ZK250.2,
ZK262.19, ZK262.20, ZK262.4, ZK265.7, ZK285.2, ZK287.4, ZK287.7, ZK328.6, ZK353.10, ZK353.2, ZK353.4, ZK353.5, ZK353.9, ZK354.2, ZK354.3, ZK354.6, ZK354.9, ZK355.2, ZK355.8, ZK380.2, ZK380.4, ZK381.58, ZK39.10, ZK402.5, ZK418.10,
ZK418.11, ZK418.13, ZK418.2, ZK418.6, ZK430.5, ZK470.2, ZK470.4, ZK484.6, ZK507.1, ZK507.3, ZK512.1, ZK512.10, ZK512.11, ZK512.2, ZK512.8, ZK524.4, ZK54.3, ZK546.19, ZK546.3, ZK546.4, ZK546.5, ZK563.2, ZK563.7, ZK593.2, ZK593.3,
ZK596.2, ZK6.6, ZK6.8, ZK616.1, ZK616.3, ZK616.5, ZK616.8, ZK622.4, ZK622.5, ZK632.10, ZK632.11, ZK632.12, ZK632.2, ZK637.12, ZK637.15, ZK637.4, ZK643.2, ZK643.5, ZK643.6, ZK643.7, ZK652.8, ZK662.2, ZK662.5, ZK662.6, ZK666.1,
ZK666.11, ZK666.12, ZK666.14, ZK666.15, ZK666.4, ZK666.8, ZK669.2, ZK669.3, ZK673.1, ZK673.11, ZK673.2, ZK673.4, ZK673.5, ZK673.6, ZK675.4, ZK682.7, ZK686.1, ZK686.2, ZK686.3, ZK686.5, ZK686.6, ZK688.1, ZK688.10, ZK688.11, ZK688.12,
ZK688.4, ZK688.7, ZK697.1, ZK697.3, ZK721.4, ZK742.3, ZK742.4, ZK742.6, ZK757.2, ZK783.3, ZK783.5, ZK783.6, ZK783.7, ZK792.4, ZK792.5, ZK792.7, ZK795.2, ZK795.3, ZK809.5, ZK809.8, ZK813.1, ZK813.3, ZK813.5, ZK813.6, ZK813.7,
ZK816.1, ZK816.3, ZK822.1, ZK822.10, ZK829.1, ZK829.7, ZK829.9, ZK836.3, ZK84.1, ZK84.5, ZK849.6, ZK856.11, ZK856.14, ZK856.4, ZK856.7, ZK858.2, ZK858.6, ZK858.8, ZK863.8, ZK867.2, ZK892.3, ZK892.4, ZK892.6, ZK896.1, ZK896.4,
ZK896.5, ZK897.10, ZK899.1, ZK899.2, ZK899.5, ZK899.6, ZK909.3, ZK909.6, ZK909.7, ZK930.2, ZK930.5, ZK930.6, ZK930.7, ZK938.10, ZK938.3, ZK945.6, ZK945.7, ZK945.8, ZK970.8, ZK973.11, ZK973.4, ZK973.8, ZK973.9, ZK993.2, ZK994.1,
ZK994.6, zmp-1, zmp-5, zmp-6, znf-207, znf-236, znf-598, znf-622, znf-782, znfx-1, ztf-1, ztf-11, ztf-13, ztf-14, ztf-15, ztf-16, ztf-17, ztf-22, ztf-26, ztf-29, ztf-3, ztf-31, ztf-6, ztf-8, zwl-1,
zyg-1, zyg-11, zyg-8, zyg-9, zyx-1
